Organism: Homo sapiens
Source: KEA3, PIPs library
Content: binding partners predicted by PIPs

Interacting proteins (6):
- ACTB (actin beta)
- ACTG1 (actin gamma 1)
- ACTR3 (actin related protein 3)
- ACVR1B (activin A receptor type 1B)
- COPA (coat protein complex I subunit alpha)
- NEK8 (NIMA related kinase 8)

Kinase: NEK7 (NIMA related kinase 7)
